Werner syndrome
Xenopus tropicalis, Alliance of Genome Resources disease annotations

A progeroid syndrome characterized by premature aging and age-related phenotypes such as atherosclerosis, arteriosclerosis, cataracts, osteoporosis, soft tissue calcification, premature thinning, graying, and loss of hair, as well as a high incidence of some types of cancers and that has material basis in mutations in the WRN gene, on chromosome 8.

Identifier: DOID:5688
Synonyms: adult premature ageing syndrome; adult premature aging syndrome; adult progeria; Werner's syndrome; Werners syndrome; WRN
Parent terms: is a autosomal recessive disease; is a progeroid syndrome; is a Premature Aging; is a DNA Repair-Deficiency Disorders
Evidence codes: IEA electronic annotation

Associated genes (5):
- blm (Bloom syndrome RecQ like helicase): implicated via orthology, IEA based on SGS1 (Sce)
- shox (SHOX homeobox): implicated via orthology, IEA based on shox (Dre)
- wrn (Werner syndrome, RecQ helicase-like): implicated via orthology, IEA based on WRN (Hsa), Wrn (Mmu), wrn (Dre), wrn-1 (Cel)
- lmna (lamin A/C): implicated via orthology, IEA based on LMNA (Hsa)
- exd2 (exonuclease 3'-5' domain containing 2): implicated via orthology, IEA based on Exd2 (Dme)
